Organism: Homo sapiens
Source: ChEA3 tissue library, skin
Content: genes co-expressed with the factor in samples of this tissue

Co-expressed genes (300):
ALPK3, CCM2L, YBX2, RIMS4, VRTN, CRIP3, ZDHHC19, TAFA4, USP44, CCDC92B, N4BP3, LIN28A, CHST8, SEPHS1, UNC5D, KIRREL2, SYT6, PHC1, NR6A1, NMRK2, RP1-302G2.5, SNRPN, CENPVL1, RP11-141O19.1, OTX2,
BNIP3P9, TMEM235, ZIC5, KIF1A, LIN28B, PROKR1, ZIC2, RCOR2, PDZD4, TRIM71, ADD2, SALL4, KCNG3, CAMKV, SCAMP5, L1TD1, JPH3, CRIPTO, TEK, BEND4, ZSCAN10, KDR, PHC1P1, KLHDC7A, CNMD,
RP11-554D14.2, PALD1, SYT3, GABRB3, JPH4, MSH2, PODXL, LRFN2, MSX2P1, GAL3ST3, UCMA, SCN4A, ZFP42, PDE9A, GALNT17, CRYGEP, CECR2, ZIC3, ENTREP2, SLC7A3, POLR3G, TUNAR, GRID2, ARID3B, CACNG5,
LL0XNC01-16G2.1, PABPC1L2B, CBX2, CHST4, RAB17, C19orf84, GABRA5, APELA, PHF21B, ALPL, DNMT3B, ZDHHC22, ANKRD24, TERF1, GABRQ, ACVR2B, FGFR4, KIF5C, IGSF21, KLKB1, OGDHL, ADCY5, ENHO, STRBP, UNC13A,
LHFPL4, TSPAN12, SINHCAF, AASS, FAM163B, NKAIN1, SNAI3, PRM1, DGKK, SALL2, PRSS46P, ARVCF, C13orf42, LPCAT1, CLDN6, MYCLP1, VASH2, UGP2, RP5-1155K23.4, CD200, SLC2A3, IGF2BP1, ANOS1, TMEFF1, PNMA3,
NLGN4X, NLN, PSIP1, KLHL23, C16orf96, SULT4A1, FZD5, ADGRL1, FAM131B, JARID2, MSANTD3-TMEFF1, GLDC, KCTD8, LY6L, DPPA4, RASL11B, COL26A1, LARP7, SYT4, CBS, IGLON5, CNTNAP2, LAPTM4B, VWDE, GDF3,
SCG3, CELSR3, ANKRD18CP, RP11-420K14.3, TSPAN33, TMEM132B, HTR7, MFSD6L, PALM3, ADCYAP1R1, GRIK5, ITLN2, RAB3C, KCNH2, EPHA8, CD24, PRSS50, TBX22, PIPOX, NNAT, LRRC3B, HRH3, JADE1, OLFM1, EPHA1,
CACNA1I, RNF2P1, GFPT2, TET1, PROKR2, DPEP3, PTPN5, PDYN, SYT1, BHLHA9, ADRA2B, FXYD7, KCNK5, FAM169A, KDM1A, SYNDIG1L, KIF26A, PRSS44P, RBPMS2, NFE2L3, IGF2BP3, NIPSNAP1, TMEM178B, GH2, CACNA2D2,
MAGEL2, PROM1, PRKCG, ATP1A2, PRDM14, PLA2G3, CTD-2561J22.2, LRRN1, EGFL7, MCRIP2P1, IGFBP2, SMPDL3B, FIMP1, B3GNT7, SLC29A1, GET1P1, DBNDD1, TACR3, GPC4, PIM2, PODXL2, AMBP, ATP1A3, DPYSL3, AIF1L,
RIMS3, LCK, DAZL, TMEM82, SCN5A, FLT4, RAB15, TNNI3, RP11-114H24.2, GPR19, CALB1, GHRHR, RAB11FIP4, SSTR5, NAP1L3, RND2, NUDT10, CHST13, TCEAL5, FNBP1L, CGNL1, ADCY2, TEX15, RP11-240B13.2, TEAD2,
ABCB10P1, SLC16A1, PLPPR3, FAM220CP, WNK3, GPR20, TRIM28, GPRC5B, CRABP1, LARGE2, IGSF1, GRPR, LA16C-349E11.1, ROR1, PRSS45P, ZNF423, MAPK8IP1, BUB1B, HTR1A, CYP2S1, ZNF589, GJA4, ZSCAN1, MMP15, HCN4,
ADCY8, TUBB2B, AF165138.7, PURG, HIP1, PDGFB, GRAMD1A, BRSK1, RP11-392E22.3, HLA-DPB2, EIF4E1B, DIPK1B, UBE2O, FRAS1, LRRC37A12P, FGFBP3, ZMYM3, ZNF732, OR3A2, SLC45A3, IL17RD, IQGAP2, SYT13, CRYGB, SEMA6A

Transcription factor: TCF15 (transcription factor 15)
